chr4 12214069 12217568
Arabidopsis thaliana, miEAA, miRBase Cluster precursor

microRNAs (2):
- ath-MIR845a
- ath-MIR845b
